# PMC10243915-uxad037 Suppl Supplementary Table s1a.pdf-583-ZNF442 ZNF442

Organism: Homo sapiens
Source: Enrichr library Rummagene transcription factors
Set type: gene sets mined from supplementary tables of open-access papers
Resource: https://rummagene.com/

Genes (22):
KCNQ4, ZNF493, EPCAM, PSCA, TRAM2, MYF6, CALHM3, IRAG2, CCNK, ZDHHC14, UBL7, GPR151, PIGA, LMTK1, TBPL1, CENPE, SGSM1, CFAP221, ZNF600, STARD4, GDNF, RRP1

Study: PMC10243915
